# regulation of neurotransmitter receptor transport, endosome to postsynaptic membrane

Organism: Homo sapiens
Source: SynGO

Annotated genes (3):
- ARHGAP44 (Rho GTPase activating protein 44): PMID 23739967 (cultneuron, confocal, overexpression)
- GRIPAP1 (GRIP1 associated protein 1): PMID 20098723 (cultneuron, confocal, rnai)
- TAMALIN (trafficking regulator and scaffold protein tamalin): PMID 28285821 (intacttissue, cultneuron, confocal, patchclamp, field, wb, generic, knockout, rnai, overexpression, antibody)

GO term: GO:0099152
